Organism: Homo sapiens
Source: GenCC gene-disease validity submissions

Genes (1):
- TP53 (tumor protein p53): strong (autosomal dominant, Ambry Genetics)

Disease: adrenocortical carcinoma, hereditary
Identifier: MONDO:0008734
